# diphthine-ammonia ligase activity

Organism: Drosophila melanogaster
Source: Gene Ontology annotations
Aspect: molecular function
Evidence codes: IBA biological aspect of ancestor; IEA electronic annotation; ISS sequence or structural similarity

Catalysis of the reaction: ATP + diphthine + NH4 = ADP + diphthamide + H+ + phosphate.

Genes annotated directly (1):
- CG1578 (uncharacterized protein): enables, IEA; ISS; IBA

Identifier: GO:0017178
Parent terms: is a acid-ammonia (or amide) ligase activity
